Gene set: TM31 (part 1 of 2)
Species: Homo sapiens
Database: Harmonizome dataset CCLE Cell Line Gene CNV Profiles
Description: A immortal human brain-derived cell line cell that has the characteristics: Human cell line derived from astrocytoma developed in a patient with NF-1 (neurofibromatosis type 1) (Cell Line Ontology, CLO_0050635)
Set type: cell line
Association: gene-cell line associations by copy number variation of gene across cell lines
Measurement: copy number variation by microarray

High copy number (1684):
MSMB, CEP170P1, NCOA4, IPMK, SYNPO2, AGAP4, PRDM5, GPRIN2, SNHG8, UBE2D1, APBA2, AGAP7P, OR13A1, RSU1P2, TFAM, TRAM1L1, MYOZ2, RBP3, ZNF488, METTL14, ZFAND4, SEC24D, MIR3156-1, USP53, TNIP3,
ADAD1, FABP2, MARCHF8, SNORA24, TIMM23, CISD1, MIR3924, WASHC2C, PRSS12, IL2, GDF10, GDF2, SYT15, ALOX5, ARLN, FGF2, NUDT6, TMEM273, FAM170B-AS1, FAM170B, MIR4294, VSTM4, RPL13AP5, LRRC18, MAPK8,
FRMPD2, ARHGAP22, LINC01091, HNRNPA1P33, PARGP1, NPY4R, PARG, NDST3, IL21, CETN4P, BBS12, NDNF, FAM133CP, LINC01061, LOC645513, MAD2L1, OGDHL, C10orf53, PGBD3, ERCC6, DRGX, SLC18A3, PDE5A, C10orf71, CHAT,
WASHC2A, AGAP6, MTRNR2L5, CTSLP2, TRPC3, BLTP1, BBS7, CCNA2, EXOSC9, SMIM43, ANXA5, PP12613, WDFY4, SPRY1, FAM241A, MIR302D, MIR302A, MIR302B, MIR302C, MIR367, LARP7, NEUROG2, ZGRF1, UGT8, MIR1973,
MIR1243, ANKRD30BP3, ARSJ, NDST4, EGF, MIR577, ELOVL6, LINC01553, MRLN, SLC16A9, CCDC6, PHYHIPL, FAM13C, GOLGA8IP, PITX2, ENPEP, BICC1, ANK3, ANK2, CAMK2D, HSP90AA4P, RHOBTB1, ALPK1, TIFA, AP1AR,
LINC00842, EGR2, ADO, NRBF2, JMJD1C-AS1, REEP3, MIR1296, ZNF365, JMJD1C, RNF4, CFAP99, MXD4, HAUS3, MIR4800, ZFYVE28, DUX4L4, LOC100505718, LOC283194, REST, NOA1, POLR2B, ZWINT, ARID5B, CABCOCO1, TMEM26,
RTKN2, PREX2, LOC286189, MIR548H4, SPINK2, ASAH2, IGFBP7, SORBS2, JMJD7, PLA2G4B, JMJD7-PLA2G4B, ASB5, LINC02915, A1CF, ASAH2B, TSLIG3B, RASGRP1, LINC02694, SPRED1, SLCO5A1, TMCO5A, PLA2G4D, QRFPR, PLA2G4E, C8orf34,
PPAT, AASDH, PAICS, ARL9, SRP72, KNSTRN, PHGR1, DISP2, ASPNAT, CCDC9B, MIR4310, MAPKBP1, MRPL42P5, RPUSD2, EHD4, MIR605, CSTF2T, GPR176, ANKRD63, SRP14, IVD, EIF2AK4, CHST14, BAHD1, ANXA2P3,
UBR1, CDAN1, TTBK2, EXD1, OIP5, OIP5-AS1, CHP1, NDUFAF1, NUSAP1, LINC01216, MIR627, TMEM87A, SULF1, SPOCK3, HAUS2, LRRC57, MBL2, TGM5, TGM7, ZSCAN29, EPB42, LCMT2, MAPDA, CCNDBP1, TMEM62,
TUBGCP4, CRACD, COMMD8, AFG2A, SHLD2P1, EYA1, CDK1, GABRA4, PAK6-AS1, BUB1B, PAK6, BMF, COX7B2, IGFBP7-AS1, POLN, SPMAP2L, SNAP23, PLCB2, NICOL1, NELFA, MIR943, SCARNA22, PRDM14, CENPU, CASP3,
FLJ38576, ITPKA, TYRO3, LTK, MIR626, SPTBN5, MGA, TP53BP1, BLOC1S6, TERB2, MIR4510, RTF1, DUOX1, DUOXA1, DUOXA2, DPH6-DT, GJD2, VPS39, GANC, PLA2G4F, CAPN3, SGMS2, SEC24B-AS1, CFI, PLA2G12A,
CASP6, GAR1, RRH, LRIT3, MCUB, EIF3J, EIF3J-DT, CTDSPL2, STARD9, MIR147B, SLC30A4, COXFA4L3, HMGN2P46, ZNF106, ANKRD50, HOPX, SGMS1, PCDH15, QDPR, CLRN2, SRP14-DT, MAP1A, MIR4435-2HG, KNL1, NCAPG,
DCAF16, MED28, FAM184B, SHF, CSNK1A1P1, THBS1, F11, CYP2U1, LEF1-AS1, HADH, KLKB1, CYP4V2, IRF2, RPAP1, ATP10D, ELL3, RAD51-AS1, SERF2, MIR1282, SERINC4, HYPK, MFAP1, SERF2-C15ORF63, SLC28A2, SQOR,
DKK1, PRKG1-AS1, F11-AS1, SEC24B, PATL2, B2M, SPG11, GATM, AFG2B, NSD2, PDIA3, LEF1, KHDRBS3, GOLM2, GCHFR, RMDN3, DNAJC17, C15orf62, KATNBL1, TPTE, ZFYVE19, LCORL, LOC145845, HSPA4L, PLK4,
SLC25A31, EFR3A, OC90, HHLA1, OSTC, ETNPPL, RPL34, COL25A1, MSC, LOC286190, TRAM1, LACTB2, XKR9, NCOA2, FSIP1, CATSPER2P1, MIR3942, ANP32AP1, RAD51, ZNF770, AQR, TRPA1, MEIS2, PIN4P1, WDR76,
TACR3, ACTC1, EMC7, PGBD4, LOC392232, TRIM69, LINC01060, HPYR1, LPA, INTU, CNGA1, NIPAL1, TXK, INO80, PPP1R14D, LPCAT4, NUTM1, EMC4, NOP10, SLC12A6, SLAIN2, DLL4, LDB2, CDIN1, RPL34-DT,
LOC388692, GABRB1, LOC100132891, C4orf33, FAT4, MIR2054, CCDC32, SMIM20, SLC10A4, ZAR1, AVEN, CHRM5, TMCO5B, RHOV, LGI2, SEPSECS, SEPSECS-DT, CCDC149, PHOX2B, KCNQ3, NSMCE3, GABRG1, MIR4275, TBC1D19, STIM2,
PI4K2B, PI15, CRISPLD1, TERF1, NFXL1, CORIN, SBSPON, DTHD1, UBE2W, LY96, TMEM70, ELOC, LAP3, STAU2-AS1, RPL7, RDH10, TSTD3P, ARAP2, DHX15, CHAC1, VPS18, PEX2, ZFHX4-AS1, MIR4486, ZFHX4,
MIR573, PPARGC1A, NAV2-AS4, SHISA3, CSRP3, E2F8, CCKAR, NAV2-AS5, MRGPRX2, ZDHHC13, RBPJ, SEL1L3, MCHR2-AS1, LOC100505912, PDS5A, COQ3, PNISR, SPINT1, USP45, FAXC, LOC401127, SMIM14, UGDH, UGDH-AS1, SHLD2P3,
LIAS, RPL9, CCN4, NDRG1, FRMD5, PTPN5, ST3GAL1, GABRA2, SLIT2-IT1, SOD3, ASAP1-IT1, HNF4G, XAGE3, ANAPC4, ABHD18, DNAAF11, KCNIP4-IT1, MIR211, MTMR10, FAN1, JPH1, GDAP1, MIR5681A, MIR5681B, FLJ39080,
MIR2052, PTTG2, PRDM13, LOC100130301, ADGRA3, STAU2, ZCCHC4, CCNC, LIMCH1, PGCKA1, PACRGL, SLC34A2, GBA3, KLF13, LOC283710, MIR4694, LOC100126784, MFSD8, GPR63, NDUFAF4, FHL5, UFL1, BEND4, DUOX2, GREM1,
DPH6, DBX1, OCIAD1, TMEM156, KLHL5, MIR574, FAM114A1, UBE3A, TMEM86A, WDR19, RFC1, KLB, BAGE, GOLGA6L7, OCIAD2, MCHR2, ASAP1-IT2, MIR5194, MIR4801, OTUD7A, GRXCR1, LOC100289656, PDCD6IPP2, NWD2, MIR4643,
DCAF4L1, SLC30A9, TMEM33, ASAP1, TMEM71, SLA, PHF20L1, PPIP5K1, WHAMMP2, TRPM1, GRIA2, LINC00273, TSG1, EPHA7, HERC2P10, RELL1, PGM2, TBC1D1, OR1G1, HACE1, TG, ATP8A1, SPTY2D1, TSG101, MISFA,
LDHAL6A, UEVLD, TPH1, POU3F2, MMS22L, FBXL4, KLHL32, UCHL1, LOC344967, KLF3-AS1, KLF3, TLR1, TLR6, TLR10, LOC339166, OR1A2, UBE2K, LDHC, IGSF22, OR1D5, DERL2, C1QBP, MANEA, MIR2113, TJP1,
ANXA2P1, CWH43, MND1, MRGPRX3, SAA3P, SAA1, HPS5, ENTREP2, MRGPRX4, LOC494141, SAA2-SAA4, SAA4, SAA2, MIR1253, SNORD115-47, SNORD115-42, SNORD115-45, SNORD115-44, SNORD115-48, SNORD115-41, SNORD115-40, WSCD1, GLRB, KCNC1, MYOD1,
SERGEF, TRIM2, SIM1, SLC25A35, RANGRF, MIR4464, BACH2, GUF1, GNPDA2, YIPF7, FRYL, MIR218-1, LINC00324, SAAL1, FMN1, AURKB, SCG5, OR1D2, MIR4802, CHRNA9, RHOH, N4BP2, PFAS, MIS12, LOC728392,
OR1A1, CTC1, RPAIN, OR1E2, OR3A1, OR3A2, NSUN7, NUP88, HERC2, MIR4715, OR3A3, ASPA, SPATA22, OR1E1, OR3A4P, GTF2H1, RBM47, CFAP206, SLC6A5, CNTROB, CYRIB, LDHA, TRAPPC1, SPDYE4, SNORD115-1,
CCDC42, ALOX12B, MIR4314, SNORD115-20, SNORD115-23, SNORD115-22, SNORD115-25, SNORD115-24, SNORD115-26, SNORD115-28, SNORD115-37, SNORD115-33, SNORD115-30, PWAR4, SNORD115-34, SNORD115-35, SNORD115-38, SNORD115-39, GABRA5, SNORD115-14, SNORD115-16, SNORD115-17, SNORD115-27, SNORD115-18, SNORD115-19,
SNORD115-13, ALOX15B, GUCY2D, KCNJ11, ABCC8, HES7, NCR3LG1, ZNF594, SLC52A1, VAMP2, PER1, USP6, HASPIN, ZNF232, SCIMP, LOC100130950, RAP1GAP2, NLRP1, CLUH, PAFAH1B1, ZFP3, USH1C, ALOXE3, AKIRIN2, ORC3,
GJA10, ITGAE, GRIK2, HTATIP2, LYRM2, TMEM107, BORCS6, MIR4521, MDN1, ARHGEF15, ADCY8, KIAA0753, SCO1, TMEM220, MAGOH2P, ADPRM, OCA2, ATP10A, PRKG1, OR1D4, SPACA1, RNF222, RPL26, APBB2, LOC100128288,
KRABD2, TRPV3, LINC01590, C6orf163, SMIM8, BAGE4, BAGE2, BAGE3, OR7E14P, KCNAB3, SCARNA21, CHD3, LOC284023, MYH3, MYH4, MYH1, SGSM2, METTL16, LINC00929, MNT, MYH2, TMEM88, KDM6B, NAA38, CYB5D1,
MFSD6L, PWAR1, SNORD115-2, SNHG14, PIRT, SNORD91B, SNORD91A, TSR1, SRR, TMEM238L, SNORD115-21, SNORD115-31, SNORD115-15, SNORD115-32, NBPF10, RARS2, SLC35A1, PIK3C2A, NUCB2, RPS13, ENO3, INCA1, CAMTA2, SPAG7, KIF1C,
PCDH7, PIMREG, AIPL1, PITPNM3, MAP3K7, MYH10, CASP8AP2, CYB5D2, MYH13, RABEP1, P2RX5, P2RX5-TAX1BP3, EMC6, TAX1BP3, PRMT3, MYH8, SRSF12, PNRC1, PM20D2, GABRR1, DHX33, SHPK, UBE2J1, RRAGD, PIK3R6,
C11orf58, FUT9, ATP2A3, NDEL1, HTR1E, CGA, ZNF292, GJB7, SNORD116-8, SNORD116-5, SNORD116-7, SNORD116-2, SNORD116-6, SNORD116-25, SNORD116-27, SNORD116-21, SNORD116-10, SNORD116-12, SNORD116-24, SNORD116-26, SNORD116-22, SNORD116-23, SNORD116-28, SNORD116-20, SNORD116-29,
SNORD116-19, SNORD116-18, SNORD116-11, SNORD116-13, SNORD116-15, SNORD116-14, SNORD116-17, SNORD116-16, SNORD116-4, SNORD116-1, SNORD116-9, SNORD116-3, SNORD64, SNORD107, SNORD108, PWARSN, PWAR5, WRAP53, TRPV1, RPL29P2, HERC2P9, TMED11P, PSMB6, PLD2, GLTPD2,
RNF212, ANKFY1, CTBP1-DT, ARRB2, MED11, LOC100130872, CTBP1, P2RX1, GABRB3, C17orf107, CHRNE, GP1BA, PFN1, RNF167, SLC25A11, UBE2G1, H2AZ1, LOC256880, ANKRD6, PELP1, COPS2, NDUFAF4P1, MIR4716, TMEM175, FANCF,
GAK, ZZEF1, SLC17A6, MAGEL2, GABRR2, RNGTT, POTEF, CTNS, PDGFC, TSPYL2, GPR173, SGCB, KDM5C, RIBC1, HSD17B10, SMC1A, LRRC66, PIK3R5, IDUA, DNAJB14, DAPP1, LAMTOR3, NPAP1, KCTD8, DGKQ,
DHRS7C, TMEM72, PLEKHA7, CFAP52, MTTP, TRMT10A, VMO1, ANO5, ZMYND15, GSDMC, SNURF, CXCL16, SECISBP2L, SPON2, NTN1, MINK1, GATB, NCBP3, EFNB3, UVSSA, SMTNL2, SLC12A1, CXCL12, WHAMMP1, PIGG,
CRIPAK, LINC01618, RASL11B, ZNF721, TBX18, CTXN2, SNHG5, SNORD50A, SNORD50B, CAMKK1, ZNF876P, RIPPLY2, CEP162, ZNF141, MIR4449, SNORA26, DANCR, MRAP2, ERVMER34-1, NDN, TM4SF5, LOC100128714, SYNCRIP, ATP5ME, GAS7,
PRIMPOL, SNX14, RCVRN, RTN4RL1, SPATA18, IQSEC2, HNRNPKP3, DCUN1D4, FGFRL1, SLC26A1, PWRN1, GLP2R, DPH1, OVCA2, ZNF22-AS1, DEPP1, RASSF4, ZNF22, MIR212, MIR132, HIC1, CCDC179, ADH7, FBN1, SVIP,
USP43, C4orf17, GAS2, SHISA6, DNAH2, MYBBP1A, GGT6, ADGRL3, DUT, MIR129-2, ZNF18, HNRNPA3P1, LOC100130539, FHIP1A, PRSS35, CKMT1B, LOC284009, ZNF485, ZNF32-AS3, ZNF32-AS2, ZNF32-AS1, ZNF32, SLC24A5, MYEF2, UBE2MP1,
DNAH9, ZNF732, LINC00242, C6orf120, DYNLT2, PHF10, LINC00574, EID1, ERMARD, CEP152, SHC4, WDR27, CNR1, MAEA, CYB5R4, PCGF3, API5, MYL5, SLC49A3, PDE6B, KCNB2, SNORD115-3, SNORD115-4, USP46, SNORD115-6,
SNORD115-7, SNORD115-8, NT5E, MIRLET7F2, MIR98, LINC00840, LINC00619, LOC154449, MIR4644, DLL1, TTC17, MIR5009, SPNS2, MKRN3, MIR4508, NAV2, TP53, ADH1C, ADH1B, ADH1A, PCNAP1, ADH6, SNORD115-43, SNORD115-29, SNORD115-36,
SNORD115-11, MIR670, TMEM129, SLBP, FAM53A, SNORD115-10, RWDD2A, PGM3, SNAP91, TOX, SPNS3, OR4S1, TENT5A, LINC00841, GALK2, FAM120B, UBE3D, DOP1A, SELENBP1, SNORD115-5, SNORD115-9, SNORD115-12, SOX6, STX8, SNRPN,
ME1, ALOX15, ADH4, LINC00861, ADH5, NKAIN3, GGH, TTPA, ZNF487, CSGALNACT2, SCLT1, MIR744, RASGEF1A, RNA5SP411, CBLIF, PSMB4, ZNF239, SYT13, FXYD4, HNRNPF, C11ORF48, MIR22HG, TLCD2, CSKMT, UQCC3,
UBXN1, SNORA57, MIR22, OR4D11, OR4D9, OR4D10, SCARF1, PRPF8, RILP, STRC, MYO1C, MAP2K4, RSL24D1, OR4C3, LOC100507384, FGF7, CHST1, SLC22A6, SMG6, SNORD67, DTWD1, MS4A8, LOC100129917, TEX9, OR5A2,
OR5AN1, EIF4E, GABRG3, LOC100507053, ASCC3, LINC02249, MIR3684, MINDY2, METAP1, SNORD109A, SNORD109B, IBTK, LRP4, OR5A1, MRPL16, MIR1266, TCN1, GNB5, POGZ, MNS1, OR10V2P, SERPINF1, MS4A2, OOSP2, MS4A3,
OR4D6, LRRN4CL, SERPINF2, INTS5, GANAB, WDR81, B3GAT3, EEF1G, ROM1, TUT1, CREB3L1, MTA2, EML3, HTR1B, ABCA11P, MS4A10, MS4A15, MIR628, GNG3, SLC43A2, CRK, PIERCE2, SCGB1D1, SCGB2A1, LRP4-AS1,
SEC14L1P1, ALKBH3-AS1, LINC02716, FAM227B, RNU6-16P, SNHG1, CHRM1, SNORD30, SNORD31, SLC3A2, SNORD22, SNORD25, SNORD27, SNORD26, SNORD29, SNORD28, NELL1, SLC22A8, ARHGAP11A, HSP90AB4P, FAR2P1, PGA3, MIR5582, MS4A6E, MS4A7,
MS4A14, STX5, BCL2L10, LINC00301, MS4A12, MS4A5, MS4A13, FAM81A, MS4A1, ALKBH3, LINC02167, CHRNA7, SLTM, CEP135, FREY1, MAPK8IP1, EXOC1, CRY2, PEX16, LARGE2, BNIP2, INCENP, YTHDF3, PHF21A, LOC644145,
STX3, TMEM138, CYB561A3, TKFC, DDB1, GCNT3, OR10V1, GTF2A2, MIR3162, MPEG1, DTX4, FAM111A, TMEM216, CPSF7, SLC39A13, RAPSN, PSMC3, CELF1, MTCH2, PACSIN3, MIR2116, FAM111B, LDHAL6B, MIR3145, HEBP2,
NHSL1, TPBG, ZNF280D, RFX7, HDC, SLC27A2, SCGB1D4, PRDM11, TACC3, BSCL2, MYO5C, LOC221122, SLC22A24, TP53I11, MS4A6A, CHRM4, DGKZ, MIR4688, MDK, MIR3160-1, MIR3160-2, ARFGAP2, SCFD2, SLC15A3, CD5,
TMEM109, VPS37C, PRPF19, CD6, TMEM132A, ZP1, CCDC86, PTGDR2, SLC35C1, TSPAN18, DOC2B, DNAAF4, SCGB1D2, OR4X1, OR4X2, PIGB, C11orf96, HUWE1, ACCSL, FSHB, OR4B1, LYSMD2, FOXB1, ATP8B4, PGA4,
NXF1, WDR74, MS4A4A, TMOD2, TMOD3, ALDH1A2, LEO1, TMEM72-AS1, MAPK6, RNF111, CCNB2, TTC24, NAXE, GPATCH4, HAPLN2, SMYD4, THSD4, CD82, FAM120C, EIF3M, WT1-AS, OSBP, PATL1, LOC145783, WDR72,
IQGAP3, LINC00977, SPI1, PTPMT1, KBTBD4, FAM180B, NDUFS3, C1QTNF4, HSD17B12, CHRFAM7A, MYBPC3, MYO1E, APBA1, ELAC2, AQP9, HARBI1, STPG2, CCPG1, OR5M10, IRAK1BP1, HMGN3-AS1, CPLX1, PITPNA-AS1, LINC00670, MYOCD,
MRM3, DBIL5P, GEMIN4, TLCD3A, OR4C46, OR5M11, PITPNA, RAB27A, ACCS, EXT2, MIR204, OR4C13, SCG3, DMXL2, LOC654342, NEDD4, TMEM179B, TMEM223, TAF6L, MTFR1, DNAAF4-CCPG1, INPP5K, AP4E1, DCAF13P3, NES,
ARL14EP, BCAN, ONECUT1, LOC100507205, DDB2, NR1H3, ACP2, PWRN2, ARMC1, CFAP95-DT, WT1, PDCL2, PTAR1, LOC653486, NMU, RAP1GDS1, MADD, AGBL2, CFAP95, ELOVL4, POLR2G, MAMDC2-AS1, LOC401463, BHLHE22, TTK,
HS3ST3A1, LINC00251, VWCE, ARHGAP44, SDHAF2, ZNF595, SMC5-DT, ARPP19, SH3BGRL2, SYT7, LRRC10B, MIR4488, SAXO4, RPLP0P2, COL12A1, GABPB1-IT1, MIR4712, GABPB1-AS1, GABPB1, MAMDC2, MYO5A, LINC01289, ATG13, AMBRA1, COL9A1,
CSTPP1, RET, PYGO1, OR6Q1, KDR, IMMP1L, FOLH1, HNRNPUL2, RCN1, PHIP, HMGN3, CCDC73, PRRG4, LMBRD1, ADAM10, TSPAN5, OR5M1, GLYATL1, AHNAK, OR5M8, DNAJC24, CKAP5, OR4A5, MIR1272, RBPMS2,
PIF1, PLEKHO2, SHQ1, CDRT15P1, C2CD4A, COX10-DT, SCGB1A1, MIR4713, TIPE3, GLDN, CYP19A1, OR4C12, FNBP4, RYR3, SEMA6D, LOC441601, SRD5A3-AS1, ZNF408, LOC100506388, OR9I1, SLC22A25, PAX6, LNX1-AS1, PGA5, CEMIP2,
LINC00839, ZNF37BP, RPA1, LIAT1, POLR2M, LNX1-AS2, PDE7A, OR9Q2, NUP160, CYP7B1, MIR548G, KCNA4, COPS5, SCGB2A2, SNHG6, SNORD87, BTBD18, MCMDC2, TCF24, SELENOH, C9orf57, PPP1R42, F2, PTTG3P, LINC01299,
PRTG, LCA5, SMC5, HNRNPUL2-BSCL2, ICE2, ARHGAP1, KLF9, LINC00967, CRH, OR4C11, FIP1L1, TTC9C, LINC01621, TRIM49B, TRIM64C, DCDC1, OR5B17, GDA, OR5AP2, OR5AR1, OR9G1, OR9G9, P2RX3, IGDCC3, UNC13C,
OAZ2, PCLAF, TRIP4, OR5B3, OR5B2, OR5B12, PDCD7, UBAP1L, CLPX, KBTBD13, SPG21, ANKDD1A, OR5B21, ZNF33B, ZNF609, COL19A1, SLC43A1, RTN4RL2, LUZP2, OR9Q1, RPH3AL, CILP, PRG2, LOC646813, KCNQ5-AS1
